Relations of Homo sapiens SS18L1 in curated interaction databases, through Pathway Commons

SS18L1 interacts with AATF (IntAct/BioGRID) [PMID 20211142]; ACTC1 (BioGRID) [PMID 24981860]; ACTL6A (BioGRID) [PMID 24981860]; ANKRD22 (IntAct/BioGRID) [PMID 20211142]; ARID1A (BioGRID) [PMID 24981860, 35271311]; ARID1B (BioGRID) [PMID 24981860]; ARID2 (BioGRID) [PMID 24981860]; ATF3 (IntAct/BioGRID) [PMID 20211142]; ATN1 (IntAct/BioGRID) [PMID 32296183]; BAG4 (IntAct/BioGRID) [PMID 32296183]; BCL7A (BioGRID) [PMID 24981860]; BCL7B (BioGRID) [PMID 24981860]; BCL7C (IntAct/BioGRID) [PMID 24981860, 33961781]; BICRA (BioGRID) [PMID 24981860]; BICRAL (IntAct/BioGRID) [PMID 32296183]; BMI1 (BioGRID) [PMID 24457600]; BRD1 (IntAct/BioGRID) [PMID 20211142]; BRD3 (BioGRID) [PMID 31753913]; BRD7 (BioGRID) [PMID 24981860]; BRD9 (BioGRID) [PMID 24981860]; C1orf94 (IntAct/BioGRID) [PMID 32296183]; CEP55 (IntAct/BioGRID) [PMID 32296183]; CREBBP (BioGRID/HPRD) [PMID 14716005]; CSTF2 (IntAct/BioGRID) [PMID 25416956]; CUL3 (IntAct/BioGRID) [PMID 21145461].
SS18L1 interacts with DGCR6 (BioGRID) [PMID 24722188]; DPF1 (BioGRID) [PMID 24981860, 33961781]; DPF2 (IntAct/BioGRID) [PMID 24981860, 26186194, 28514442, 33961781]; DPF3 (IntAct/BioGRID) [PMID 24981860, 26186194, 28514442, 33961781]; ELF5 (IntAct/BioGRID) [PMID 20211142]; EP300 (BioGRID/HPRD) [PMID 14716005]; ERG (IntAct/BioGRID) [PMID 35140242]; ESR2 (BioGRID) [PMID 29509190]; ETS1 (IntAct/BioGRID) [PMID 35140242]; FAM168A (IntAct/BioGRID) [PMID 21516116, 25416956]; FEV (IntAct/BioGRID) [PMID 35140242]; FOS (IntAct/BioGRID) [PMID 35140242]; GATAD1 (IntAct/BioGRID) [PMID 20211142]; HDAC2 (IntAct/BioGRID) [PMID 20211142]; HDAC4 (IntAct/BioGRID) [PMID 20211142]; HGS (IntAct/BioGRID) [PMID 26871637]; HNF4A (IntAct/BioGRID) [PMID 35140242]; HNRNPH1 (BioGRID) [PMID 26760575]; JPH3 (IntAct) [PMID 32814053]; LGALS3 (IntAct/BioGRID) [PMID 25416956]; LHX3 (IntAct/BioGRID) [PMID 35140242]; MAPK1IP1L (IntAct/BioGRID) [PMID 25416956, 32296183]; MED30 (IntAct/BioGRID) [PMID 20211142]; MIA2 (IntAct/BioGRID) [PMID 25416956]; MYC (BioGRID) [PMID 35013218].
SS18L1 interacts with MYCN (BioGRID) [PMID 35013218]; MYOD1 (IntAct/BioGRID) [PMID 35140242]; NAF1 (IntAct/BioGRID) [PMID 32296183]; NR1H3 (IntAct/BioGRID) [PMID 20211142]; NR3C1 (BioGRID) [PMID 31182584]; NSD3 (BioGRID) [PMID 21555454]; PAX6 (IntAct/BioGRID) [PMID 35140242]; PAX7 (IntAct/BioGRID) [PMID 35140242]; PAX8 (IntAct/BioGRID) [PMID 32296183]; PBRM1 (BioGRID) [PMID 24981860]; PCGF6 (IntAct/BioGRID) [PMID 20211142]; PHF10 (BioGRID) [PMID 24981860]; RFX6 (IntAct/BioGRID/HPRD) [PMID 16189514, 32296183]; RLIM (IntAct/BioGRID) [PMID 20211142]; SF3B4 (IntAct/BioGRID/HPRD) [PMID 16189514, 25416956, 32296183]; SKA3 (BioGRID) [PMID 22371557]; SMAD1 (IntAct/BioGRID) [PMID 20211142]; SMAD3 (IntAct/BioGRID) [PMID 20211142]; SMARCA2 (BioGRID) [PMID 24981860, 31753913]; SMARCA4 (BioGRID) [PMID 19081374, 24981860, 35271311]; SMARCB1 (IntAct/BioGRID) [PMID 24981860, 31759698]; SMARCC1 (BioGRID) [PMID 24981860, 26344197]; SMARCC2 (IntAct/BioGRID) [PMID 24981860, 28514442, 33961781]; SMARCD1 (IntAct/BioGRID) [PMID 24981860, 26186194, 28514442, 33961781]; SMARCD2 (BioGRID) [PMID 24981860].
SS18L1 interacts with SMARCD3 (BioGRID) [PMID 24981860]; SMARCE1 (IntAct/BioGRID) [PMID 24981860, 26186194, 28514442, 33961781]; SNRPB (IntAct/BioGRID) [PMID 21516116, 25416956]; SNRPC (IntAct/BioGRID) [PMID 25416956]; SP7 (IntAct/BioGRID) [PMID 35140242]; SS18 (BioGRID) [PMID 24981860]; SSBP3 (IntAct/BioGRID) [PMID 32296183]; SSX2 (BioGRID) [PMID 24981860]; SSX2B (BioGRID) [PMID 24981860]; STAT3 (IntAct/BioGRID) [PMID 20211142]; STK11IP (BioGRID) [PMID 24981860]; TAF9B (IntAct/BioGRID) [PMID 20211142]; TBXT (IntAct/BioGRID) [PMID 35140242]; TCF7 (IntAct/BioGRID) [PMID 20211142]; TFG (IntAct) [PMID 27107012]; TNK1 (IntAct/BioGRID) [PMID 32296183]; TP53BP1 (IntAct/BioGRID) [PMID 29656893]; TRIM31 (BioGRID) [PMID 34650049]; USP30 (IntAct/BioGRID) [PMID 19615732]; USP54 (IntAct/BioGRID) [PMID 32296183]; ZMIZ2 (IntAct/BioGRID) [PMID 32296183]; ZMYND19 (IntAct/BioGRID) [PMID 32296183].